Organism: Bos taurus
Source: Gene Ontology annotations
Aspect: molecular function
Evidence codes: IBA biological aspect of ancestor; IEA electronic annotation; ISS sequence or structural similarity

Genes annotated directly (3):
- SLC25A24 (solute carrier family 25 member 24): enables, ISS; IBA; IEA
- SLC25A41 (solute carrier family 25 member 41): enables, ISS; IBA
- LOC530689: enables, IBA

GO term: ADP:phosphate antiporter activity
Enables the transfer of ADP from one side of a membrane to the other according to the reaction: ADP(out) + phosphate(in) = ADP(in) + phosphate(out).
Identifier: GO:0140988
Synonyms: ADP:inorganic phosphate antiporter activity; inorganic phosphate:ADP antiporter activity
Parent terms: is a ADP transmembrane transporter activity; is a organophosphate:phosphate antiporter activity
